autoimmune disease of gastrointestinal tract
Homo sapiens, Rat Genome Database disease ontology annotations

An autoimmune disease that is the abnormal functioning of the immune system that causes your immune system to produce antibodies or T cells against cells and/or tissues in the gastrointestinal tract.

Identifier: DOID:0060031
Parent terms: is a autoimmune disease; is a gastrointestinal system disease
Child terms with annotated genes: autoimmune gastritis (1); celiac disease (70); primary biliary cholangitis (115); autoimmune hepatitis (41); ulcerative colitis (146)
Further genes annotated only to more specific terms: 313
Evidence codes: IAGP association of genotype and phenotype

Genes annotated directly (1):
- NFAT5 (nuclear factor of activated T cells 5): IAGP from ClinVar PMID:28492532
